# PSMF1

Organism: Homo sapiens
Source: Enrichr library BioPlex 2017
Set type: proteins that physically interact with the named protein or belong to its complex
Resource: http://bioplex.hms.harvard.edu/

Genes (15):
- ALOX5 (arachidonate 5-lipoxygenase)
- CYP1A1 (cytochrome P450 family 1 subfamily A member 1)
- FBXO7 (F-box protein 7)
- H1-1 (H1.1 linker histone, cluster member)
- MRPS11 (mitochondrial ribosomal protein S11)
- PSMA1 (proteasome 20S subunit alpha 1)
- PSMB1 (proteasome 20S subunit beta 1)
- PSMB2 (proteasome 20S subunit beta 2)
- PSMB3 (proteasome 20S subunit beta 3)
- PSMB4 (proteasome 20S subunit beta 4)
- PSMB7 (proteasome 20S subunit beta 7)
- PSMB9 (proteasome 20S subunit beta 9)
- PSMG2 (proteasome assembly chaperone 2)
- SNRNP27 (small nuclear ribonucleoprotein U4/U6.U5 subunit 27)
- SPMIP6 (sperm microtubule inner protein 6)
